# CAND2

Organism: Homo sapiens
Source: Enrichr library BioPlex 2017
Set type: proteins that physically interact with the named protein or belong to its complex
Resource: http://bioplex.hms.harvard.edu/

Genes (21):
- ADORA3 (adenosine A3 receptor)
- ALDH3A2 (aldehyde dehydrogenase 3 family member A2)
- FAM174A (family with sequence similarity 174 member A)
- EPHA1 (EPH receptor A1)
- HTR2C (5-hydroxytryptamine receptor 2C)
- TMEM108 (transmembrane protein 108)
- SDC2 (syndecan 2)
- PTGER3 (prostaglandin E receptor 3)
- FZD10 (frizzled class receptor 10)
- VTI1B (vesicle transport through interaction with t-SNAREs 1B)
- NPY2R (neuropeptide Y receptor Y2)
- CD244 (CD244 molecule)
- EFNB2 (ephrin B2)
- ARHGAP36 (Rho GTPase activating protein 36)
- LPAR4 (lysophosphatidic acid receptor 4)
- CHRM4 (cholinergic receptor muscarinic 4)
- SIGLECL1 (SIGLEC family like 1)
- CHRM3 (cholinergic receptor muscarinic 3)
- TNFSF13B (TNF superfamily member 13b)
- BSG (basigin (Ok blood group))
- SCN2B (sodium voltage-gated channel beta subunit 2)
